Organism: Homo sapiens
Source: Enrichr library PFOCR Pathways 2023
Set type: genes read from a pathway figure of a published paper
Resource: https://pfocr.wikipathways.org/

Genes (9):
BRAF, GRB2, EGF, HGF, PTEN, NF1, MTOR, MITF, NRG1

Set: PMC7107758 F4
Study: PMC7107758
